Childhood Myocerebrohepatopathy Spectrum
Homo sapiens, Rat Genome Database disease ontology annotations

Identifier: DOID:9002375
Parent terms: is a mitochondrial metabolism disease
Evidence codes: IAGP association of genotype and phenotype

Genes annotated directly (1):
- POLG (DNA polymerase gamma, catalytic subunit): IAGP from ClinVar PMID:12707443; IAGP from ClinVar PMID:25741868
